Mono, Thymus
Homo sapiens, singleCellBase

Papers: A cell atlas of Human thymic development defines T cell repertoire formation
Tissue: Thymus

Markers, PMID 32079746 (20):
CD52 CFP CSTA CTSS FCN1 HCK LGALS1 LTA4H LYZ MNDA PLAUR PLBD1 S100A12 S100A4 S100A6 S100A8 S100A9 SERPINA1 SOD2 VCAN
